large cell carcinoma
Drosophila melanogaster, Alliance of Genome Resources disease annotations

A carcinoma that is composed of large, monotonous rounded or overtly polygonal-shaped cells with abundant cytoplasm.

Identifier: DOID:4552
Synonyms: large cell carcinomas
Parent terms: is a carcinoma
Child terms with annotated genes: large cell neuroendocrine carcinoma (2); lung large cell carcinoma (7)
Evidence codes: IEA electronic annotation

Associated genes (3):
- Pkc53E (Protein C kinase 53E): implicated via orthology, IEA based on PRKCA (Hsa)
- wmd (wing morphogenesis defect): implicated via orthology, IEA based on STRAP (Hsa)
- inaC (inactivation no afterpotential C): implicated via orthology, IEA based on PRKCA (Hsa)

Further genes annotated to more specific terms (7):
nAChRbeta1 nAChRalpha4 mnd nAChRbeta2 nAChRalpha3 nAChRalpha1 JhI-21
